granule cell
Danio rerio, ZFIN single-gene phenotypes, by affected structure or process

Identifier: ZFA:0009070
Synonyms: granule cells
Parent terms: is a CNS neuron (sensu Vertebrata); part of brain
Child terms with annotated genes: cerebellar granule cell (9)
Aspect: zebrafish anatomy

Genes whose perturbation gives this phenotype (1):
- col4a6 (collagen, type IV, alpha 6): (axon decreased length) col4a6<rk18/rk18> ZDB-PUB-090422-9

Further genes annotated to more specific terms (8):
- znhit3 (zinc finger, HIT-type containing 3)
- polr3b (polymerase (RNA) III (DNA directed) polypeptide B)
- col4a5 (collagen type IV alpha 5 chain)
- atxn7 (ataxin 7)
- reln (reelin)
- cfdp1 (chromatin remodeling protein CFDP1)
- klf8 (KLF transcription factor 8)
- atg4da (autophagy related 4D, cysteine peptidase a)
